GO term: lipid oxidation
Species: Pseudomonas aeruginosa PAO1
Database: Gene Ontology annotations
Description: The removal of one or more electrons from a lipid, with or without the concomitant removal of a proton or protons, by reaction with an electron-accepting substance, by addition of oxygen or by removal of hydrogen.
Identifier: GO:0034440
Parent terms: is a lipid modification
Child terms with annotated genes: fatty acid oxidation (40)
Aspect: biological process
Evidence codes: IBA biological aspect of ancestor; IEA electronic annotation

Genes annotated directly (1):
- PA1169 (arachidonate 15-lipoxygenase): involved in, IEA; IBA

Further genes annotated to more specific terms (40):
atuD, PA2767, gcdH, PA2347, PA1187, PA2940, PA2550, PA5400, PA4435, PA1737, PA1535, PA1631, fadB, PA1240, PA2325, etfA, PA4994, PA2841, PA3591, PA3590, PA3454, fadA, PA2346, PA1018, PA0745,
PA1748, PA2330, PA2324, PA1628, PA4995, PA4980, pcaF, PA1023, PA0879, PA3427, PA2815, PA1629, PA1821, PA1022, PA3589
